GO term: protein activation cascade
Species: Rattus norvegicus
Database: Gene Ontology annotations
Description: A sequential series of modifications to a set of proteins where the product of one reaction catalyzes the following reaction, ultimately leading to the generation of a mature protein. Modifications typically include proteolysis or covalent modification, and may also include binding events.
Identifier: GO:0072376
Synonyms: protein activation pathway; protein activitory cascade
Parent terms: is a protein maturation
Child terms with annotated genes: kinin cascade (4); blood coagulation, intrinsic pathway (9); blood coagulation, extrinsic pathway (1); blood coagulation, common pathway (2); blood coagulation, fibrin clot formation (21)
Aspect: biological process
Evidence codes: ISO sequence orthology

Genes annotated directly (3):
- Armh3 (armadillo-like helical domain containing 3): acts upstream of or within, ISO
- Ccser1 (coiled-coil serine-rich protein 1): acts upstream of or within, ISO
- Mvp (major vault protein): involved in, ISO

Further genes annotated to more specific terms (25):
Apoh, F11, F12, F13a1, F13b, F2, F5, F8, F9, Fbln1, Fga, Fgb, Fgg, Fn1, Gp1ba, Gp1bb, Gp5, Gp9, Hpse, Itgb3, Klkb1, Kng2, Pdia4, Prcp, Thbs1
